Organism: Homo sapiens
Source: Alliance of Genome Resources disease annotations
Evidence codes: IAGP association of genotype and phenotype

Associated genes (1):
- THPO (thrombopoietin): implicated, IAGP

Disease: congenital amegakaryocytic thrombocytopenia 2
A thrombocytopenia characterized by thrombocytopenia with progression to pancytopenia, aplastic anemia, and bone marrow failure that has material basis in homozygous mutation in the THPO gene on chromosome 3q27.
Identifier: DOID:0061002
Synonyms: CAMT2
Parent terms: is a congenital amegakaryocytic thrombocytopenia
